Relations of Homo sapiens GFPT2 in curated interaction databases, through Pathway Commons

GFPT2 interacts with ACADM (BioGRID) [PMID 26344197]; ACOT9 (IntAct/BioGRID) [PMID 28514442, 33961781]; ACYP2 (BioGRID) [PMID 33961781]; AHSA1 (BioGRID) [PMID 26344197]; APLNR (BioGRID) [PMID 33961781]; ARSA (BioGRID) [PMID 26186194]; ATP5F1B (BioGRID) [PMID 26344197]; CCT8 (BioGRID) [PMID 26344197]; CFTR (IntAct) [PMID 26618866]; CLIC6 (IntAct) [PMID 35914814]; CST9L (BioGRID) [PMID 33961781]; CUL3 (IntAct/BioGRID) [PMID 21145461]; CUL4A (BioGRID) [PMID 32235678]; DCP2 (BioGRID) [PMID 24778252]; DKK3 (IntAct/BioGRID) [PMID 28514442, 33961781]; DPEP2 (BioGRID) [PMID 26186194]; EP300 (BioGRID) [PMID 33742100]; FAM174A (BioGRID) [PMID 33961781]; FASN (BioGRID) [PMID 26344197]; FBXW7 (BioGRID) [PMID 25720964]; FCN3 (BioGRID) [PMID 33961781]; FDX2 (IntAct/BioGRID) [PMID 28514442]; FFAR1 (BioGRID) [PMID 33961781]; FIGNL1 (IntAct/BioGRID) [PMID 28514442]; GFER (BioGRID) [PMID 33961781].
GFPT2 interacts with GFPT1 (IntAct/BioGRID) [PMID 28514442, 33961781]; GPHA2 (BioGRID) [PMID 26186194]; GPIHBP1 (BioGRID) [PMID 33961781]; HNF1B (IntAct/BioGRID) [PMID 35140242]; KCTD13 (BioGRID) [PMID 33961781]; LRP1 (IntAct/BioGRID) [PMID 28514442, 33961781]; LURAP1 (BioGRID) [PMID 33961781]; LY86 (BioGRID) [PMID 33961781]; MAGEA8 (BioGRID) [PMID 33961781]; MGARP (BioGRID) [PMID 33961781]; MTNR1A (IntAct/BioGRID) [PMID 26514267]; MYBPHL (BioGRID) [PMID 26186194]; NR3C1 (BioGRID) [PMID 31182584]; OIT3 (BioGRID) [PMID 33961781]; PER2 (BioGRID) [PMID 35122331]; PLEKHA4 (BioGRID) [PMID 31091453]; POT1 (IntAct/BioGRID) [PMID 21044950]; PPP2R1A (BioGRID) [PMID 26344197]; PRKN (BioGRID) [PMID 35256949, 35509820]; PRNP (BioGRID) [PMID 36543142]; S100A6 (BioGRID) [PMID 33961781]; SALL2 (IntAct/BioGRID) [PMID 28514442, 33961781]; SARS1 (BioGRID) [PMID 26344197]; SIAE (BioGRID) [PMID 26186194]; SIRT6 (BioGRID) [PMID 26186194, 33961781, 34244565].
GFPT2 interacts with SLAMF1 (IntAct/BioGRID) [PMID 28514442]; SULT1C4 (BioGRID) [PMID 33961781]; SUSD4 (BioGRID) [PMID 26186194]; SV2A (BioGRID) [PMID 33961781]; TARS3 (BioGRID) [PMID 26344197]; TRIM67 (BioGRID) [PMID 36215168]; TUBB (BioGRID) [PMID 33961781]; UBC (BioGRID) [PMID 23314748]; VSIG4 (BioGRID) [PMID 33961781]; XPO1 (BioGRID) [PMID 26344197].